Organism: Mus musculus
Source: MSigDB 2026.2.Mm, Mammalian Phenotype Ontology

Members (183):
Aasdhppt, Abca4, Abcb5, Abi2, Adam9, Adamtsl4, Alms1, Ap3b1, Ap3d1, Apoe, Arhgap25, Arhgap35, Atf6, Atp8a2, Bace2, Bbs4, Best1, Bloc1s1, Bloc1s2, Bloc1s3, Bloc1s4, Bloc1s5, Bloc1s6, Bmp7, C1qtnf5,
Casp3, Ccdc28a, Ccl2, Ccr2, Cd46, Cdk20, Cdkn1b, Cep290, Cerkl, Cfh, Chm, Clcn2, Clcn7, Cln8, Cngb1, Col18a1, Crb1, Crx, Csnk2a1, Ctnna1, Ctns, Cyp4v3, Dapl1, Dcc, Dct,
Dph1, Dtnbp1, Ece1, Eddm3b, Ednrb, Efemp1, Elovl4, Epb41l1, Fam151b, Fas, Fat1, Foxc1, Foxc2, Frmd4b, Fshr, Fuz, Gas1, Gnpat, Gpnmb, Gpr143, Gt(ROSA)26Sor, Hadha, Hbs1l, Hgf, Hps1,
Hps3, Hps4, Hps5, Hps6, Hs2st1, Hsf4, Kat14, Kdm8, Kit, Kitl, Kxd1, Lca5, Ldlr, Lmo7, Lrp5, Lyst, Mab21l1, Mab21l2, Map3k1, Mcph1, Mdm1, Med1, Mertk, Mfrp, Mfsd2a,
Mitf, Msi1, Msx2, Myo7a, Naglu, Ncoa6, Ndp, Nf1, Nmnat1, Nphp4, Nrl, Oat, Oca2, Otx2, Pax2, Pax6, Pcare, Pdgfb, Pdgfc, Pdpk1, Phactr4, Pitx2, Pitx3, Pknox1, Pmel,
Pnpla2, Porcn, Pou1f1, Ppargc1a, Ppt2, Prcd, Prkcq, Prom1, Prpf3, Prpf31, Prpf8, Prph2, Rab27a, Rab28, Rab38, Rbp1, Rbp4, Rho, Rpe65, Rpgr, Rs1, S1pr2, Sars1, Sema3c, Sema4a,
Serpinc1, Serpinf1, Slc24a5, Slc26a4, Slc38a8, Slc45a2, Slc4a5, Slc9a8, Smoc1, Sod2, Spns2, Stra6, Supt20, Tbc1d32, Tfap2a, Timp3, Tlr4, Tmem135, Tmem161b, Tmem98, Tpcn2, Trappc6a, Trip13, Trpm3, Tub,
Tulp1, Tyr, Tyrp1, Ube3d, Unc119, Vldlr, Vps33a, Vsx2

Gene list: MP_ABNORMAL_EXTRACUTANEOUS_PIGMENTATION
anomaly in the coloration of organs and tissues excluding the integument due to changes in the amount, shape, or distribution of cells producing pigment
Exact source: MP:0009389
